Pemphigoid Gestationis
Homo sapiens, DisGeNET, all sources

UMLS: C0019343
Class: Disease or Syndrome

Score 0.1 to 0.3 (1):
- COL17A1 (collagen type XVII alpha 1 chain)

Score below 0.1, mostly text-mined (7):
- DST (dystonin)
- DSG1 (desmoglein 1)
- DSG3 (desmoglein 3)
- HLA-DRB1 (major histocompatibility complex, class II, DR beta 1)
- CCL11 (C-C motif chemokine ligand 11)
- TGM2 (transglutaminase 2)
- RBM45 (RNA binding motif protein 45)
